Organism: Homo sapiens
Source: DSigDB
Evidence: ChEMBL activity

Targets (7):
- THPO (thrombopoietin): Potency 10000.0 nM
- CYP1A2 (cytochrome P450 family 1 subfamily A member 2)
- CYP3A4 (cytochrome P450 family 3 subfamily A member 4): AC50 10000.0 nM; AC50 2511.89 nM; Potency 2511.9 nM; Potency 10000.0 nM
- TP53 (tumor protein p53): Potency 12589.3 nM
- CYP2D6 (cytochrome P450 family 2 subfamily D member 6 (gene/pseudogene)): AC50 2511.89 nM; AC50 794.33 nM; Potency 2511.9 nM; Potency 794.3 nM
- CYP2C9 (cytochrome P450 family 2 subfamily C member 9)
- CYP2C19 (cytochrome P450 family 2 subfamily C member 19): Potency 15848.9 nM; AC50 15848.9 nM; AC50 6309.57 nM; Potency 6309.6 nM

Compound: clemastine
